positive regulation of translation
Homo sapiens, Harmonizome dataset GO Biological Process Annotations 2025

Any process that activates or increases the frequency, rate or extent of the chemical reactions and pathways resulting in the formation of proteins by the translation of mRNA. (Gene Ontology, GO_0045727)

Link: http://amigo.geneontology.org/amigo/term/GO:0045727
Set type: biological process
Association: gene-biological process associations from curated gene annotations
Measurement: association by literature curation

Genes (109):
ABCF1, AGO2, BCL3, BOLL, C1QBP, CCL5, CD28, CIRBP, CNBP, COA3, CPEB3, CSDE1, DAZ1, DAZ2, DAZ3, DAZ4, DAZL, DDX3X, DHX36, DHX9, EEF2, EIF2B5, EIF3C, EIF3D, EIF3E,
EIF4A3, EIF4G3, EIF5AL1, EIF6, ELAVL1, ERBB2, FASTKD2, FASTKD3, FMR1, FXR1, FXR2, GUF1, HABP4, HNRNPD, HNRNPU, IGF2BP1, IL6, JMJD4, KHDRBS1, LARP1, LARP1B, LARP4, LARP4B, LIN28A, METTL14,
METTL3, METTL5, METTL8, MIURF, MPV17L2, MTOR, NAT10, NGRN, NIBAN1, NPM1, NSUN5, OGT, OTUD6B, PABPC1, PAIP1, PCIF1, PIWIL2, PKM, PLXNB2, POLDIP3, POLR2G, PRKCH, PRKCSH, PRKDC, PRMT1,
PRR16, PYM1, RBM3, RCC1L, RMND1, RPL26, RPL5, RPS27L, RPS4X, RPS6KB1, RPS6KB2, RPUSD3, RPUSD4, SAMD4A, SLC35A4, SSB, STK39, SYNCRIP, TENT5B, THBS1, TRMT10C, TRUB2, UHMK1, UPF3A, UPF3B,
UQCC2, USP21, YBX1, YBX3, YTHDF1, YTHDF2, YTHDF3, ZCCHC13, ZCCHC4
